Phenotype: FYPO:0010031
Species: Schizosaccharomyces pombe
Database: PomBase single-locus phenotype annotations
Identifier: FYPO:0010031

Genes whose perturbation gives this phenotype (1):
- puf3 (pumilio family RNA-binding protein Puf3): puf3deltaN258 (partial_amino_acid_deletion, Not assayed or wild type, Enzyme assay data) PMID:41184513
